GO term: homologous chromosome segregation
Species: Arabidopsis thaliana
Database: Gene Ontology annotations
Description: The cell cycle process in which replicated homologous chromosomes are organized and then physically separated and apportioned to two sets during the first division of the meiotic cell cycle. Each replicated chromosome, composed of two sister chromatids, aligns at the cell equator, paired with its homologous partner; this pairing off, referred to as synapsis, permits genetic recombination. One homolog (both sister chromatids) of each morphologic type goes into each of the resulting chromosome sets.
Identifier: GO:0045143
Synonyms: meiosis I, chromosome segregation
Parent terms: is a meiotic chromosome segregation; part of meiosis I
Child terms with annotated genes: homologous chromosome pairing at meiosis (31); meiotic metaphase I homologous chromosome alignment (2); chromosome localization to nuclear envelope involved in homologous chromosome segregation (2)
Aspect: biological process
Evidence codes: IMP mutant phenotype

Genes annotated directly (2):
- MSH4 (MUTS-like protein 4): involved in, IMP PMID:15489296
- MSH5 (MUTS-homologue 5): involved in, IMP PMID:18318687

Further genes annotated to more specific terms (33):
AHP2, ASY1, ASY2, ASY3, AT1G33500, AT1G48360, AT1G78790, AT3G28370, AT3G63480, AT4G14970, AT4G18490, AT4G24710, AT5G50930, ATM, ATSPO11-1, DMC1, HEI10, MPS1, MUS81, PHS1, PRD1, PRD3, RBR1, RCK, RPA1A,
SCC3, SDS, SPO11-2, SUN1, SUN2, SYN1, ZYP1a, ZYP1b
